Organism: Homo sapiens
Source: miEAA, miRTarBase mature

microRNAs (50):
- hsa-miR-122-5p
- hsa-miR-1251-3p
- hsa-miR-1267
- hsa-miR-129-5p
- hsa-miR-1304-3p
- hsa-miR-1304-5p
- hsa-miR-143-5p
- hsa-miR-16-5p
- hsa-miR-203b-3p
- hsa-miR-2276-5p
- hsa-miR-26b-5p
- hsa-miR-29b-1-5p
- hsa-miR-3135b
- hsa-miR-3194-3p
- hsa-miR-34a-5p
- hsa-miR-361-5p
- hsa-miR-3652
- hsa-miR-367-5p
- hsa-miR-377-5p
- hsa-miR-4284
- hsa-miR-4423-5p
- hsa-miR-4430
- hsa-miR-4469
- hsa-miR-4635
- hsa-miR-4680-5p
- hsa-miR-4691-5p
- hsa-miR-4705
- hsa-miR-4772-3p
- hsa-miR-504-3p
- hsa-miR-5571-3p
- hsa-miR-5698
- hsa-miR-582-3p
- hsa-miR-6086
- hsa-miR-642a-5p
- hsa-miR-645
- hsa-miR-6499-3p
- hsa-miR-6501-5p
- hsa-miR-6512-3p
- hsa-miR-655-5p
- hsa-miR-6720-5p
- hsa-miR-6778-3p
- hsa-miR-6792-3p
- hsa-miR-6845-3p
- hsa-miR-6849-3p
- hsa-miR-6885-3p
- hsa-miR-6890-3p
- hsa-miR-6892-3p
- hsa-miR-7158-3p
- hsa-miR-744-3p
- hsa-miR-766-3p

microRNA set: PTCD3
